Organism: Mus musculus
Source: Gene Ontology annotations
Aspect: molecular function
Evidence codes: EXP inferred from experiment; IBA biological aspect of ancestor; IDA direct assay; IEA electronic annotation; ISO sequence orthology; ISS sequence or structural similarity

Genes annotated directly (4):
- Pus3: enables, IBA
- Pus1: enables, IDA PMID:10094309; EXP PMID:15327771; EXP PMID:27197761; IBA; 1 more
- Rpusd4 (RNA pseudouridylate synthase domain containing 4): enables, ISS; IEA
- Pusl1 (pseudouridylate synthase-like 1): enables, IBA

Genes annotated directly: enables, ISS; IEA; ISO (5):
Pus7 Trub1 Pus10 Rpusd1 Rpusd2

Further genes annotated to more specific terms (1):
Trub2

GO term: tRNA pseudouridine synthase activity
Catalysis of the reaction: tRNA uridine = tRNA pseudouridine. Conversion of uridine in a tRNA molecule to pseudouridine by rotation of the C1'-N-1 glycosidic bond of uridine in RNA to a C1'-C5.
Identifier: GO:0106029
Synonyms: transfer ribonucleate pseudouridine synthetase activity; transfer RNA pseudouridine synthetase activity; tRNA-pseudouridine synthase activity; tRNA-uridine isomerase activity; tRNA-uridine uracilmutase activity
Parent terms: is a pseudouridine synthase activity; is a catalytic activity, acting on a tRNA
Child terms with annotated genes: tRNA pseudouridine(38-40) synthase activity (2); tRNA pseudouridine(55) synthase activity (3); tRNA pseudouridine(13) synthase activity (1); tRNA pseudouridine(32) synthase activity (1); tRNA pseudouridine(31) synthase activity (1); mitochondrial tRNA pseudouridine(27/28) synthase activity (1); tRNA pseudouridine(38/39) synthase activity (1)
